Organism: Candida tropicalis MYA-3404
Source: Gene Ontology annotations
Aspect: cellular component
Evidence codes: IEA electronic annotation

Genes annotated directly: part of, IEA (4):
- CTRG_00119 (H(+)-transporting V0 sector ATPase subunit d)
- CTRG_03603 (H(+)-transporting V0 sector ATPase subunit c'')
- CUP5 (H(+)-transporting V0 sector ATPase subunit c)
- VMA11 (H(+)-transporting V0 sector ATPase subunit c')

Further genes annotated to more specific terms (2):
VPH1 STV1

GO term: proton-transporting V-type ATPase, V0 domain
A protein complex that forms part of a proton-transporting V-type ATPase and mediates proton transport across a membrane. The V0 complex consists of at least four different subunits (a,c,d and e); six or more c subunits form a proton-binding rotor ring.
Identifier: GO:0033179
Parent terms: is a proton-transporting two-sector ATPase complex, proton-transporting domain; part of proton-transporting V-type ATPase complex
Child terms with annotated genes: vacuolar proton-transporting V-type ATPase, V0 domain (2)
